Set: 16651409-SuppTable2
Species: Homo sapiens
Database: Harmonizome dataset GeneSigDB Published Gene Signatures
Study: PMID:16651409
Link: http://genesigdb.org/genesigdb/signaturedetail.jsp?signatureId=16651409-SuppTable2
Set type: PubMedID
Association: gene-PubMedID associations by PubMedID of publication reporting gene signature
Measurement: association by data aggregation

Genes (2158):
IQGAP3, FHL2, CCNI, PMS2, ALDH3A2, TSPYL4, EDF1, WWC1, TIE1, LSM4, PTPN1, GABRG3, PPM1G, PSMC3, ATP1A1, STAT1, RHBDL3, MCFD2, RAD21, BRD7, ICAM2, NUDCD2, FHOD3, MYO9A, SEM1,
MAPKAPK5, AASS, ADORA2B, SPOCK2, BACC1, TALDO1, PDCD6IP, TIMM8A, MAP4, GNAT2, NICN1, CTSB, WSB2, TMEM222, THRSP, NDE1, STRN3, GPC4, COLGALT1, ENTPD7, ETV4, SEC22B, TMEM14C, OGA, REN,
ARL4A, ARFGAP2, GRWD1, TARS1, NPM1, DEK, TIPIN, ANXA6, MTSS2, GPD1, REEP6, MVK, WDR6, HTRA2, KIF2C, YTHDC1, NEDD8, BID, NDUFB9, SLC22A23, COQ7, PNRC1, NIP7, IFI30, ROGDI,
JPT1, EML5, STXBP1, MUC1, CDKN2B, G6PC2, TEN1, ATP2A1, GMIP, VASP, MICOS10, BTG3, DTL, RFC1, TBPL1, SYTL4, MAGOH, GAD1, LYSMD2, DDX6, RALA, GLUL, NOP58, RAD51, PAFAH2,
SEC61G, LEF1, FICD, LTA4H, TTK, PPIL2, IMP3, ATL2, EXT1, IFIT3, CELF4, SRXN1, EIF1AX, PSMB2, UNC13B, CTNNA2, AXIN1, GSTK1, TRIP12, ARPC1A, NOP16, NT5C3B, ZKSCAN5, RFC3, ALDH2,
IPO5, ITGB1BP1, HAP1, MYH14, RPP30, TACC3, HAUS6, FOSL1, ARAP3, PKLR, SCD5, UNC50, CDKN1A, ZNF239, SCD, LTV1, ZNF385A, MBD6, PIAS2, HACL2, CLPTM1L, SPCS2, ASF1A, OTUD5, GADD45B,
AGAP1, GBF1, C2CD3, IL13RA1, RGS11, PEF1, TRAM1, TAF11, RNASEH1, DNAJC3, RBM14, PARD6A, MKI67, CLIP1, FOXP1, TMEM11, DAG1, MOGS, RGN, TRADD, CHD4, ASPM, CCNJ, ARHGAP39, BOLA3,
BANF1, FURIN, GYS1, ADARB1, NDUFAB1, ZG16, DLK1, GMFG, NDRG4, QSOX1, RIDA, EGLN2, EIF2AK1, BKGD, PIAS3, PLRG1, ECE1, PAM, GRIA2, KIFC1, MYEF2, RXYLT1, CDCA3, TAT, ERGIC3,
G3BP1, SMAP2, UROD, SEC23A, MECR, PRKCE, SARS2, ALG5, METTL5, APOBEC1, STK16, ERO1B, ECH1, LIMA1, CDR2L, TPRG1L, SLC22A17, G6PD, PTP4A1, TPP1, SPR, TOP3B, INPP5K, SON, LMBR1L,
GSTZ1, TRIM61, TUBB, OR10J5, DOHH, PTCD3, PACRG, GGCT, XBP1, PKM, COIL, RAB1A, PTGES2, SH3GL3, CENPA, NDUFA7, RNF5, LARP1, YIPF5, FBXL3, FABP7, KLHL21, VCP, TNFAIP2, PNKD,
SEC24C, MRPL21, IMP4, MARS1, PTDSS1, INTS5, MRPL35, PNO1, CDV3, ACY1, F3, SEC23B, SUMF1, CBX6, SPAST, COG8, TIMM44, DNAJB2, ZFR2, KIF22, SNRNP25, HSDL2, PIK3C3, FOXO3, RPP14,
VPS37B, SEC23IP, USP38, UBAP2, DALRD3, REEP5, MRPS26, ABHD14A, VMA22, RUSC1, TPM1, MX2, FDX1, MAP6, CALML5, NCS1, PERP, PLXNA2, TMEM59, GABPB1, SEMA4B, STRAP, TFDP1, CSNK1G2, C16orf89,
DNAJB1, RNPEPL1, CINP, DSTN, NR4A1, RNF4, VPS37C, BLTP2, INTS6, TIMM17B, OPRL1, CBX3, RNF166, ERRFI1, D2HGDH, CCL1, ARL14EP, TAB2, DPH5, DNA2, SVIL, FASN, NR5A1, VDAC2, RRP1B,
DIAPH1, CCDC28B, SH2B3, TCEAL9, DIPK1B, APBA3, ELOB, CDC23, PNRC2, ATP9A, BRD8, E2F5, AGPAT3, JAG2, LMO7, POLG2, RNASEH2A, POLR1C, SH3BGR, MRTO4, TYMS, PRPF38B, ABCG1, GPR137B, GLUD1,
RUFY3, GPHN, BAG2, CDK11B, G6PC1, FASTKD5, FPGS, MRPL12, POLR1D, FAM120A, TBC1D15, USP2, NFKB1, PRPF6, YWHAH, EIF1, PACS1, PSMC6, IRF6, MAP3K1, SMC4, PRRC1, ESR1, CDC123, MCM2,
SPECC1, APMAP, SERPINB6, PSEN2, MED24, CRMP1, RNF181, GCLC, ATF3, TOP2B, RNF20, NDC80, EIF3J, NVL, KIAA1191, PSAT1, PCNA, PLPP1, KMT2E, USP9X, SNORD34, FDX2, DCTN3, NUP107, SCAMP3,
VPS16, RASAL1, ADGRL1, AMY2A, MVD, TPI1, CLP1, GPLD1, ATG14, NANS, CASP2, KRR1, DAP, ULK1, UBL3, DHCR7, CMAS, MARCHF7, SPATA6, NMD3, UBXN8, CDCP1, SOX11, CSTPP1, PDK4,
EIF6, MRPL58, CUZD1, RAB7A, TPM2, DNAJC11, WNT4, MAFA, BCKDHB, EIF3L, KIF23, MRPL4, GIMAP4, TYRO3, AIMP1, BRCA1, AKT1, PHB1, B3GNT2, POLD1, RMDN3, ASH1L, LRG1, ANKRD40, MAEA,
EIF2B5, INPP5B, MRM3, ACSF3, PNPT1, GFRA2, ANXA10, ARHGDIG, USE1, PCID2, DUSP8, HCN2, GJA4, MSX1, CDCA8, FZD9, SGF29, DTNB, UTP14A, FRZB, CIPC, GNE, DAB2IP, GPX2, TRDMT1,
SELENOK, A4GALT, MARCHF6, ST6GALNAC4, H2AX, ST13, SLC9B2, ARL6IP1, HPX, CNPY2, SMS, CRCP, THOP1, IGF2, C5orf15, BUB1, IL10RB, CHCHD10, CELF2, UQCR11, RBL2, IL1R1, TOMM5, HMGB2, PAPSS2,
ATG16L1, LRPPRC, MRPS15, LPIN2, LSR, URI1, RBBP4, CSK, PHC1, HM13, ZRSR2, TRAF1, SLK, COPZ1, BPNT2, TNP1, PRRG2, MED28, EMCN, EXTL3, TMEM123, PREPL, IFT88, SLC25A39, THRA,
GTF2F1, CLCN5, RELL1, IK, GTSE1, CDKN3, KLC4, BRK1, COPRS, UBR4, FAM220A, NDUFB6, HSPA5, FUCA1, TCF19, RGS16, UBL4A, LIFR, ATG5, ILF2, CCL5, SMAD1, FBL, TIMM9, FSAF1,
SERPINE2, PIGA, RAB33A, SLC30A4, AURKA, MOB2, COPB1, CYP4A11, PRDX6, ZNRF2, ABHD5, DDHD2, GOLIM4, UQCC2, C9orf40, HSP90B1, FEN1, ETFDH, IGF2BP2, GLMP, GMPPB, POMC, EIF2AK3, ELAC2, NAGA,
RTN3, PPP1R1A, TTC17, BUD31, DUSP2, PDX1, G3BP2, ZNF282, BNIP3, SLPI, SLC7A8, MRPS10, DLST, CLU, CYB5B, MYORG, NADK, RSPH3, MPRIP, GGT1, KANK3, ATP5F1D, AARS1, PLA2G6, RPGR,
BCKDK, IFRD2, TMED10, KMT5C, PHTF2, SBF2, LTA, LASP1, FNDC3A, DUSP1, RBM4B, SDHA, ABCG2, ST7, CIP2A, CPNE3, POLA2, CMBL, MAP2K1, RPN1, TLK2, MANF, KIF1C, GNAI1, PLGRKT,
CRLF1, SLC29A2, YARS1, OGFOD2, RNH1, NDUFA8, FLNB, RBBP6, HSP90AB1, BOLA2, NUDCD3, DDX41, ZNF706, GTF2A1, H2AZ1, ADSS2, MTOR, NREP, AARD, INCA1, DPP7, TEAD4, DDOST, TMPRSS2, AFG3L1P,
ARPC1B, HSD17B10, CYB561, ENTR1, TIMP3, UBE4B, SQLE, NSUN4, ZMYM4, BRCA2, H2BC17, LDB1, UTP4, TMEM41B, ATP6V1C1, THAP7, RCAN1, ZFP91, FADD, LMO1, CKS1B, CYFIP2, OTULINL, MRPS24, NCAPH2,
TMBIM1, MPZ, UBAP2L, COMMD4, UFC1, PLD3, CEP89, GLRX, PLXNB2, TGFBI, RAB33B, STEEP1, HMGCR, TRIP13, MAPRE3, WDR55, CRK, DEGS2, SEC61A1, KDM3A, C18orf32, DNMT3A, ADPRM, RAB5IF, RAN,
ORMDL2, SNRPE, IRAG1, ATP1B1, EIF4E2, NCAM2, ESF1, SERPINA1, CAPN2, DDX17, HCK, TESK1, LAS1L, XPO1, ERBB3, ARMCX2, CBR1, XPOT, RFC5, TMEM218, DHRS4, NUDT4, CYTH2, NCAN, PTGER4,
VAMP8, CHUK, LRP10, PRKDC, AKIRIN1, ABCF1, SLC66A3, FKBP1B, DCAF1, CCNC, ZNF639, LRRC59, TAX1BP1, TNKS2, ZFP42, DAD1, BMP1, RASA3, TCF12, CHD1, BLMH, COASY, SCN1B, ACSL5, CPEB1,
SLC35E4, DNAI4, BABAM2, TMEM245, STARD3, ORC2, NDUFS5, FAM216A, CDK5RAP3, CUBN, CENPC, HLA-A, PEX2, HUWE1, IP6K1, ZFP1, RAB11B, FBXO9, CMC2, PTRH1, PLPBP, SOS2, EPB41L4B, TMEM234, SIN3A,
CX3CL1, RNASEH2C, SPTLC1, TADA1, TMEM205, SDC2, SRPRA, UHMK1, RTTN, TMEM38B, CLN8, NAGK, PDXK, EIF3B, STX6, ADSL, LPCAT1, FKBP2, POSTN, UBE2E3, HDAC6, SMARCE1, HCN3, ELL2, HSPA14,
CETN2, HMBS, MAF1, PHF7, ERCC5, LTAP1, NES, SYT3, AOX1, SYNJ2BP, DLG4, CUEDC2, ASL, FBXW5, BOP1, HRC, TSPAN33, ETFB, MYLK, CTSL, EEF2, LAMB3, M6PR, NAXE, HCFC1,
STX5, ZFP28, PSMD3, PSEN1, MXI1, PKDCC, LMF1, NOTCH3, ZPR1, COPA, SYNE4, NTF3, PTPA, CMPK2, ANXA5, TOP2A, ARGLU1, TOR1B, RIOK3, ARHGAP21, AKIRIN2, KIF4A, SIAH2, IGFALS, AURKB,
PLD4, CIRBP, ENO1, CST3, PTPN12, TMEM229B, MAN1B1, RMND1, INHBA, NDN, GSTP1, ALDH9A1, NSDHL, TAF9, CTC1, MIDN, PHLDB1, PPM1B, KCTD17, ANKRD13A, CDT1, IDH3G, VARS1, IDNK, PGLS,
FAM241A, TSLIG3A, ODC1, NRP1, COL3A1, GRK5, ACOX1, GRIN2C, CEP350, STAG2, CEP250, PRRC2A, ELOVL6, CDC37, MAGEB1, STK11, NDUFV1, FTH1, ARF1, TCF25, YTHDF3, RIC8A, GNPDA1, PARP8, NDUFV3,
NEK2, NDUFA12, ELMOD3, PRKAR1B, SGPL1, SMIM1, UBE2L3, MAD2L1, RAB3IP, UGGT1, AK2, SCAMP2, SLC39A7, FHDC1, ERF, FAM151A, LANCL1, SMYD5, PCMT1, KLHL9, GDAP1, TIAM1, ALDH7A1, KLK3, CIB2,
RALY, ATF6B, NUP85, ADK, MYDGF, MFAP2, MDM2, VPS26C, NCOR1, RAD17, SSB, FMN1, H1-10, WDR13, NUP54, TPM4, OSMR, SLC7A6, PIP5K1B, YBX1, ANLN, TMEM106C, EMC10, ZNF235, MYT1,
CIAO2B, SYNJ2, CUX1, CHRNB1, ANK3, F2RL3, FKBP5, GDF1, BSG, NQO1, MRPS21, NKIRAS2, GORASP2, TBL1XR1, CUL1, CBX2, KCNMA1, ZFP90, CCDC90B, CDK2AP2, NDUFAF4, CPSF4, PSMB6, CD320, SPARCL1,
UQCRC2, ASB3, NPEPPS, NHERF1, RAB34, PKIA, CXXC1, ARL6IP4, ATP2A2, MAP3K6, MATK, RPRM, ATP5F1E, FXN, DUS1L, NAT8B, CSF1, SLC35B1, PBX1, NUDT14, FBP1, IL1B, PEX14, INTS14, MRPS7,
LYPLA1, ZFP36L1, TAF8, LAPTM4A, ORC6, TAGLN2, ZW10, FDPS, CPSF3, NEU1, SCNM1, FEZ1, ENOPH1, GCAT, SLC19A1, LRRC8A, UBTF, AGO2, ZNF622, EFNA1, SLC4A8, PNLIPRP2, ERI2, ACP5, CITED2,
NOC4L, HIGD2A, CALM2, SFRP4, CYP7B1, PTPRF, SLC35A2, HPCAL1, UBA7, SLC6A15, AAMDC, SLC1A4, KLK1, NAA38, SYNGR1, MCEE, RPS4Y2, TMEM50B, NAA80, NCAPH, CKAP2, UOX, MNT, PSMG3, LPP,
SPDL1, NET1, IDH2, ABCA1, ELAVL1, CRYL1, COPB2, CDK18, TUBB6, RRN3, TMEM150A, CRELD2, SURF2, TBC1D22A, PRKAR1A, IRF5, TBL2, VAMP2, ATP5F1C, LPL, MRPL54, ASCC1, CYTH3, GPR132, NABP1,
CCNG1, ADAM5, TXNDC9, LAMB2, NOP2, PRSS1, B9D1, RRP1, TRIB3, ETF1, ADRA1B, DYRK1A, TMEM134, LACTB2, FBXO45, CCZ1, CACUL1, LAMTOR2, DCX, TBC1D20, ABCC8, ZEB1, NUDT1, MSN, CEBPZ,
EIF4EBP1, RSL1D1, FMNL1, BCAP29, PRKACA, PCYT2, RACGAP1, ZNRD2, PGLYRP1, SMC2, RTN1, CCNB1, LARS1, TOMM34, SUPT5H, SMYD1, DNAJB3P, SEL1L, RRBP1, MRPL28, HTR3A, AKR1A1, RAB3A, SEPTIN10, FEM1A,
RCC2, KIF11, TMEM115, GIPC1, GTF2I, CDCA7, MCM10, MYO5A, SENP6, PRIM1, SEPHS1, FAM110A, UBE2M, FZD1, SLC25A20, USP34, ANAPC13, KARS1, LMO2, RASIP1, CLCN1, MRPL16, MRPL48, TH, SNW1,
C8G, HELB, POLD3, ARFGAP3, ENTPD1, MMS19, CDCA7L, BAIAP2L1, CPT2, CNDP2, SELENOT, NDUFA9, ASTN1, ZC3H3, TRAFD1, RBM38, DNM1, ETV1, PBX2, RAD23B, LMNA, XPO6, PRC1, NELFCD, ESYT1,
STBD1, EIF3K, ATP5PO, RPL22, BLVRA, CD24, CSNK1D, MCOLN2, IRF3, RAB31, VAV1, EXOSC7, POLR2J, PEG3, FADS1, CFAP68, NFE2L2, MTX1, GLB1, USF1, SMARCAD1, MTCH1, DPYSL4, SEZ6, SRP9,
BASP1, FOXA2, IL15RA, PAK1IP1, TMEM126A, CADPS, U2AF1L4, PSMB4, TUT7, PECAM1, MIS18BP1, SLC25A47, ASIC2, SUPT6H, KAT2A, UBB, RANGAP1, TOM1, AP4S1, LILRB3, LAGE3, TUBA8, DOC2B, SNX1, AMY2B,
PTPN9, FLT3LG, APEX1, WDR43, UBE2T, SKIC2, FOLR1, ASF1B, INPP4A, TOMM70, DDX25, GAA, NASP, SUPT4H1, S100A13, VEGFA, IRF8, PUM3, POLD2, TARS2, SOWAHA, HS2ST1, TTC27, NAP1L2, COQ3,
CNOT6L, RBM10, CCNDBP1, SLTM, ALG3, CWC15, TOPBP1, CHEK2, ROCK1, CRB3, SHISA5, CDC7, WIZ, SDF2, FLII, HNRNPDL, ATP6V0D1, TRABD, POLK, ADIPOR2, ODF2, COX6A1, RNF34, IL11RA, SNORD86,
ILK, ST6GAL1, SNAI2, HDLBP, PTPRN, AFP, NUDT19, LGMN, RGCC, CMTM3, TMEM141, MNAT1, CCKAR, BIRC6, CSN3, MSLN, RGS19, MEP1B, PIH1D1, FXYD5, ARID1A, SSU72, RPN2, SCT, SLC10A3,
UBE2G1, CS, DDB1, SNORA11, HNRNPR, KCNQ2, KIF20A, CD27, ARFRP1, RAMP1, SINHCAF, COX6B2, TFF2, MAP3K8, SRM, TNIP1, MRPL30, CDCA4, GLYCAM1, CCT3, KCNH2, NDUFB4, FGFR4, SPATS2, AP2A2,
CCT4, CSNK1A1, ALDOA, FXYD1, EIF3D, EPAS1, CNBP, KDELR3, INS, ANP32A, SELENOF, MRPS18B, FANCG, TSPAN6, ARHGEF5, S100A14, NOCT, E2F1, GTF3C1, EZH2, CXorf38, RAC1, TRPC4, PDK3, NDUFS2,
NSG1, TUBB3, IL6ST, GSTT1, TCERG1, ANKFY1, TAB3, MYCBP2, INTS3, SPNS1, PCK2, THUMPD3, MAP4K4, PES1, ZFP36, RIOX2, MC5R, PPIB, ANAPC1, ZSCAN21, MAPK8, LTK, MRPL46, NHSL3, RHOT1,
XPNPEP1, RFC2, NIT1, ISYNA1, MYCL, GGT5, HSPA4, CCNB2, PDK1, CLPP, GADD45A, EPHA8, BRD4, DEFB1, SPPL2B, CFAP20, RANBP10, LSM3, RAI2, SNRNP40, SNORA7A, PCSK2, UBA1, RGS2, PLEKHA5,
CIAO1, PCDHA1, UBL5, RFX2, BMS1, FAM32A, TTC4, ANKRD10, ANKRD28, GNAI2, VEGFB, NARS1, CRHR2, CCDC154, NECTIN2, TMED3, SLC25A51, DHX40, SPCS1, SOCS3, DAZAP1, RBL1, B4GALT3, CAMK2A, ALAS1,
MUC13, GRAMD2B, PDZK1IP1, ELOVL2, ZFTRAF1, ATP6V1A, PIMREG, S100PBP, TKT, WBP2, TUFT1, TRPM7, POLR2D, NDUFB8, FAH, GTPBP4, MIEN1, MLST8, DCLRE1A, SMOC1, RAE1, AUP1, ESRRA, SLC30A3, HOXA5,
CSNK2A1, CCS, PRKCZ, SLC20A1, CASP8AP2, PLK4, SMARCA4, GADD45G, ZDHHC3, LY6E, TBCEL, INPP5J, ANP32E, RNF208, BCAT2, TIMP2, TMEM9B, SSNA1, HMGB1, NKX2-2, MCM5, TIMCC, PMM1, PFKM, SURF4,
APC2, JUND, CCNA2, ST3GAL6, TRNT1, RRM2B, TMEM185A, FARSA, SLC25A53, ELOF1, RALGDS, ETFBKMT, NDRG1, KHDRBS1, NSUN2, BBLN, CKAP5, DOCK7, GNPNAT1, PPL, VTN, NDUFA6, MLLT11, NDUFS6, TFB2M,
DUSP12, C4A, CCDC186, GOLGA3, BYSL, PTK2B, USP24, TEX264, EIF4B, UBA5, DDR1, PEBP1, SLC2A2, PARP2, GIMAP1, COMMD7, SPRED2, BAIAP2, MRPS25, DHODH, BIRC5, BRAP, ACVRL1, PRMT2IP, DHH,
WNK2, WDR81, GUSB, GGH, TBCE, SRSF10, FBXO38, OGDH, GLB1L, TBC1D14, PLG, EPS15, SUGT1, CTSZ, FANCM, ZBTB16, COPS7A, PTMA, RAD51B, STK10, SRPRB, HUS1, SERPINA6, ST6GALNAC5, UBXN4,
PSMA2, WDR46, SQSTM1, KAT7, ITIH4, CSNK1E, PALM, ST8SIA5, PIGQ, AKT2, HSD17B11, CPQ, PRDX5, TNNI2, TUBA3E, ITM2C, GIP, SIAH1, PRSS3P1, GLDC, MARCKS, KMT2A, SOD2, DCAF11, CRAMP1,
CELA2A, HLA-G, EDEM2, USP4, DOCK5, PLK1, DPM1, PGP, DHX16, MRE11, SPSB2, SF3A1, MRPS18A, TXN, PSPC1, SLC38A10, PELI1, CDCA5, TRMT2A, CD200, MID1IP1, VCAN, FCGR2B, TCTA, SRSF1,
BAD, ZNF35, KLF10, GGA2, MBTPS1, TXK, CRAT, SNORD78, CACNA1C, MEIS2, SNORD69, PXK, TRPC4AP, SNRPB2, IRF7, HNRNPH3, C6orf136, POLR2H, CDC34, HAUS5, ANXA11, DLG1, LIMK1, GSR, PGF,
DDX51, MAST2, TBCB, UHRF1, RAP1A, SLC38A2, TIMM10B, SLC8A1, PRUNE1, MCRS1, GALM, ETFA, TRIM27, ANXA4, DBNL, ZNF692, ZNHIT1, BTG1, RPA2, ESRP1, FAM53A, ZFP30, TRIM11, UIMC1, ZNF598,
SRSF2, TSPAN7, GNB1, GNG12, HLA-DRB5, HSPB8, CISD1, FUT8, MXD3, CTSK, HES6, NRTN, OGT, PTCH1, PSAP, TMOD3, CHCHD6, ZNF277, HSPA4L, PPA2, CHKB, SNRPD3, S100A8, STX18, CACNB3,
PSMG2, STXBP2, KRT18, JAK1, STXBP3, POLE3, PDAP1, TMEM266, NSMCE1, TYSND1, BMAL1, NID2, FAM167B, GTPBP2, GCH1, GCGR, SULT1A1, POLR1B, RBM3, DENND4C, TP53INP2, LHX3, USP18, BCKDHA, SWI5,
HIVEP1, ARID3A, CSTF3, PACSIN1, STAR, FNDC7, DDX24, PRSS2, TAPBP, LIN7C, OTUD4, ANAPC16, CADM1, SHMT1, CTNNA1, SIRPA, SET, FKBP11, SLC35B2, ABLIM1, SNCB, NYNRIN, RPAP3, ZDHHC9, SPRR1A,
PFDN6, TNFRSF8, STMN4, JUN, PCSK4, STMN1, PNCK, CDK1, ANP32B, CTBP2, DLGAP5, ECPAS, RAB10, MACROD2, PDXDC1, SYNGR2, TSC2, MAPK6, LAMTOR5, ETL4, KDM5B, GBA1, AKAP8, SSBP4, EXOSC8,
CD99L2, PDIA6, HIGD1A, STC2, DDC, RAB4A, LUC7L, GDI1, DDX19B, NAA35, ZWINT, EGR1, PSMB1, COX7A2, SF3B5, UCK2, PIGR, CELA1, ZNF746, MAPK8IP1, MSH2, NHP2, CDC25C, PHF1, CAMK2B,
CBX4, KL, DUSP11, ANGEL2, TTC7B, GRSF1, ECT2, BTG2, PAPSS1, CPD, DNAJB11, SND1, F8, NDST2, CCNF, MX1, SERPINA10, SAAL1, IDE, LAMC2, NIPBL, COA3, CRNKL1, JOSD1, MATR3,
PRKD1, DUSP16, ST3GAL1, FARS2, RNF8, WEE1, ZDHHC14, TMX2, CPT1A, PARP6, TSR1, GFRA3, MGLL, CD47, ATP5ME, IFITM3, RRP12, VIL1, PDGFRA, PIK3R2, PROM1, SART3, CLCA1, CBFA2T3, PPRC1,
NT5DC2, CLN3, CLCN3, CEBPD, IL6, ZFP92, MAN2B1, GAST, NRAS, FKBP4, MRPL50, PRDX4, DYNLL2, VMP1, SIPA1, DCTN2, SLC34A1, NCDN, MYO6, KIAA2013, NME1, HNRNPD, THOC7, KLK8, LRRC23,
SLMAP, TRIR, GTF2A2, NAGLU, CDC20, CTPS1, NUCB2, WARS1, SLC2A5, PSPH, EBNA1BP2, ADPGK, GSTM5, REX1BD, CHEK1, CCND1, SDHB, FTSJ3, LDLR, TMSB4X, KIF16B, NOTCH1, CLPB, WDR48, MSL1,
ZNF326, UBE2D2, DNAJC2, COPG1, SCO2, MDN1, SLC3A2, SNX5, AKR1C4, MIA2, RPL7L1, SLC25A1, COPZ2, MEA1, SETDB1, SLC37A4, VNN1, LEMD2, BZW2, SELENBP1, AIFM1, NDUFV2, TTR, CD302, ZNF787,
SEC14L2, ATF2, PRDX2, GLCE, TUBA1A, LPIN1, PICK1, RNASEK, RAB24, TRO, HYPK, DPP4, IGF1, ZNF362, PSMC1, RPL10A, SNRPA1, LPGAT1, MFGE8, C11orf58, MRPS34, SMPD1, MCL1, TOB1, SYNRG,
POMGNT1, PSMD13, F2RL1, GNGT2, S100A9, UBE2S, HYCC2, SLC41A1, GATM, DECR1, TCOF1, APOA4, DDT, TAF15, ANKH, ILKAP, IFI35, DYNLT2, CCT8, ZFP36L2, APIP, UQCRQ, MYO5B, KRT8, ANKS3,
CAPN10, C1QTNF1, PHPT1, CASP3, FRYL, SSR3, NUSAP1, FLT1, ABI1, OXCT1, PRPSAP1, FIGNL1, GNMT, PSME1, VPS28, COX4I1, EVL, PCLO, STK25, PRADC1, SEC61B, MAP1LC3B, PYGO2, SRSF7, REG1A,
CARM1, TNNC2, DNASE1L2, NGRN, POLDIP3, ICMT, NKAIN1, TXNIP, ADORA1, SP3, CYB5R3, NDUFB2, LPCAT3, BUB3, PHF12, GPR37L1, LOC102288414, GRK6, GNAO1, RBPMS, DBN1, BTRC, AEBP1, EEF1D, MTPN,
FNBP4, BECN1, SIDT2, SESN1, CCK, PGRMC2, RABEP1, RFC4, CHGB, SRP68, MTF2, NUBP1, SLC6A8, IFI27L1, FBXO21, DOCK9, TGDS, RPS6KA4, SERGEF, COX6C, CALB1, AGFG1, ST8SIA4, NDUFB11, HERC2,
MROH1, HJURP, RECK, GOLPH3L, GPAM, CCNG2, VCAM1, YIF1A, IMPDH2, CYP1A1, WIPF1, NUPR1, SOX4, P4HB, ROR2, COL5A1, CSTB, TUBGCP3, POLB, STAM, SPEG, PDLIM7, CREB1, ACYP1, TSPAN4,
PIM2, TMEM176B, PHLDA3, SLC1A1, SEMA4D, F2R, FYRD1, TMEM160, LGALS3BP, TRAPPC1, RB1, HERPUD1, CNOT2, RAD52, S100A1, RRM1, RNF14, TINAGL1, AK1, TANGO2, DDX18, SEPTIN2, UNG, EZR, PRNP,
SNHG11, MEPCE, H1-8, UBFD1, SLC31A1, ZBTB37, INCENP, REXO2, NPC2, PFKP, RHOB, ATP2A3, PLSCR1, COL13A1, SAMD4B, DNMT1, FUBP1, SMARCA5, DNAJB13, IGSF8, PELO, RAMP3, PDGFA, DDIT3, SCARB2,
MECP2, RBFOX2, VAPB, NINJ1, LMAN2, BLCAP, MLX, KIF3C, UBE2D3, EFTUD2, DDA1, PDE1B, CTRB1, PDRG1, RHOQ, PDLIM1, PPP6R3, PLEKHO1, RNF19A, IVNS1ABP, ABCC5, EDEM1, ZBTB45, RPA3, EIF4EBP2,
PC, CD81, FABP5, GART, CDC6, MCM3, VRK3, TOM1L1, PDZD11, MFNG, POLR1E, ABCB8, GOLGA4, GLRX3, AFG2A, MEG3, DERL2, FLCN, LYRM2, GMNN, COX6A2, NR1H3, MTMR14, SUDS3, TIMM22,
HINT2, LILRB4, TXNDC16, INHA, SAMM50, MTERF2, SNAPIN, WDR20
